Gene set: Paranasal sinus cancer adult
Species: Homo sapiens
Database: Enrichr library Rare Diseases GeneRIF Gene Lists
Set type: genes associated with a disease
Resource: https://www.ncbi.nlm.nih.gov/gene/about-generif

Genes (64):
- ALK (ALK receptor tyrosine kinase)
- AMOT (angiomotin)
- ANXA1 (annexin A1)
- ANXA2 (annexin A2)
- ATF1 (activating transcription factor 1)
- BCL2 (BCL2 apoptosis regulator)
- BCOR (BCL6 corepressor)
- BIRC5 (baculoviral IAP repeat containing 5)
- BRAF (B-Raf proto-oncogene, serine/threonine kinase)
- BRMS1 (BRMS1 transcriptional repressor and anoikis regulator)
- CCNB3 (cyclin B3)
- CCND1 (cyclin D1)
- CD99 (CD99 molecule (Xg blood group))
- CDK1 (cyclin dependent kinase 1)
- CDKN1A (cyclin dependent kinase inhibitor 1A)
- CDKN2A (cyclin dependent kinase inhibitor 2A)
- CEBPA (CCAAT enhancer binding protein alpha)
- CLU (clusterin)
- CSTA (cystatin A)
- CTNNB1 (catenin beta 1)
- CTSS (cathepsin S)
- CTTN (cortactin)
- DLEC1 (DLEC1 cilia and flagella associated protein)
- EGFR (epidermal growth factor receptor)
- ERBB2 (erb-b2 receptor tyrosine kinase 2)
- ETV6 (ETS variant transcription factor 6)
- EWSR1 (EWS RNA binding protein 1)
- FGFR1 (fibroblast growth factor receptor 1)
- FHIT (fragile histidine triad diadenosine triphosphatase)
- HES1 (hes family bHLH transcription factor 1)
- IDH2 (isocitrate dehydrogenase (NADP(+)) 2)
- KIT (KIT proto-oncogene, receptor tyrosine kinase)
- KRAS (KRas proto-oncogene, GTPase)
- LGALS3 (galectin 3)
- LGALS4 (galectin 4)
- LGALS7 (galectin 7)
- LGALS9 (galectin 9)
- MET (MET proto-oncogene, receptor tyrosine kinase)
- MIR34A (microRNA 34a)
- MIR874 (microRNA 874)
- MKI67 (marker of proliferation Ki-67)
- MMP14 (matrix metallopeptidase 14)
- MMP2 (matrix metallopeptidase 2)
- MMP9 (matrix metallopeptidase 9)
- NCOA1 (nuclear receptor coactivator 1)
- NRAS (NRAS proto-oncogene, GTPase)
- NUTM1 (NUT midline carcinoma family member 1)
- PAX3 (paired box 3)
- PCNA (proliferating cell nuclear antigen)
- PDGFRA (platelet derived growth factor receptor alpha)
- PIK3CA (phosphatidylinositol-4,5-bisphosphate 3-kinase catalytic subunit alpha)
- PTGS2 (prostaglandin-endoperoxide synthase 2)
- RASSF1 (Ras association domain family member 1)
- SMARCB1 (SWI/SNF related BAF chromatin remodeling complex subunit B1)
- SOX10 (SRY-box transcription factor 10)
- SOX2 (SRY-box transcription factor 2)
- SPP1 (secreted phosphoprotein 1)
- SS18 (SS18 subunit of BAF chromatin remodeling complex)
- TERT (telomerase reverse transcriptase)
- TNFSF10 (TNF superfamily member 10)
- TP53 (tumor protein p53)
- TP63 (tumor protein p63)
- TP73 (tumor protein p73)
- VEGFA (vascular endothelial growth factor A)
